# Zic2

Organism: Homo sapiens
Source: Harmonizome dataset MotifMap Predicted Transcription Factor Targets
Set type: transcription factor
Association: target gene-transcription factor associations predicted using known transcription factor binding site motifs
Measurement: association by computational motif search

Zic family member 2. This gene encodes a member of the ZIC family of C2H2-type zinc finger proteins. This protein functions as a transcriptional repressor and may regulate tissue specific expression of dopamine receptor D1. Mutations in this gene cause holoprosencephaly type 5. Holoprosencephaly is the most common structural anomaly of the human brain. A polyhistidine tract polymorphism in this gene may be associated with increased risk of neural tube defects. This gene is closely linked to a gene encoding zinc finger protein of the cerebellum 5, a related family member on chromosome 13. [provided by RefSeq, Jul 2008] (NCBI Entrez Gene Database, 7546)

Genes (67):
- ADAR (adenosine deaminase RNA specific)
- ARL5B (ARF like GTPase 5B)
- BCL6 (BCL6 transcription repressor)
- CFC1B (cryptic, EGF-CFC family member 1B)
- CHD2 (chromodomain helicase DNA binding protein 2)
- CNTNAP1 (contactin associated protein 1)
- CXXC5 (CXXC finger protein 5)
- DCAF6 (DDB1 and CUL4 associated factor 6)
- DHX30 (DExH-box helicase 30)
- DNAJB5 (DnaJ heat shock protein family (Hsp40) member B5)
- DNER (delta/notch like EGF repeat containing)
- DYNLL1 (dynein light chain LC8-type 1)
- EDC4 (enhancer of mRNA decapping 4)
- ERBB3 (erb-b2 receptor tyrosine kinase 3)
- ERF (ETS2 repressor factor)
- ETV6 (ETS variant transcription factor 6)
- EXTL3 (exostosin like glycosyltransferase 3)
- FAM234B (family with sequence similarity 234 member B)
- FANCD2 (FA complementation group D2)
- FNDC1 (fibronectin type III domain containing 1)
- FSTL3 (follistatin like 3)
- FUBP3 (far upstream element binding protein 3)
- FUS (FUS DNA/RNA binding protein)
- GABRG2 (gamma-aminobutyric acid type A receptor subunit gamma2)
- GHR (growth hormone receptor)
- GMPPB (GDP-mannose pyrophosphorylase B)
- GTF2IRD1 (GTF2I repeat domain containing 1)
- HEXIM2 (HEXIM P-TEFb complex subunit 2)
- IGDCC4 (immunoglobulin superfamily DCC subclass member 4)
- IRF2BP2 (interferon regulatory factor 2 binding protein 2)
- KCNC4 (potassium voltage-gated channel subfamily C member 4)
- KCND2 (potassium voltage-gated channel subfamily D member 2)
- LAMC2 (laminin subunit gamma 2)
- LINC00838 (long independently transcribed non-coding RNA 838)
- LMF1 (lipase maturation factor 1)
- LOC100128176
- LOC100652824
- MAP7D1 (MAP7 domain containing 1)
- MEG3 (maternally expressed 3)
- MEI1 (meiotic double-stranded break formation protein 1)
- NR2F1-AS1 (NR2F1 regulatory antisense RNA 1)
- NTN3 (netrin 3)
- PATE2 (prostate and testis expressed 2)
- PHACTR2 (phosphatase and actin regulator 2)
- PITX1 (paired like homeodomain 1)
- PPIP5K1 (diphosphoinositol pentakisphosphate kinase 1)
- PPP6R3 (protein phosphatase 6 regulatory subunit 3)
- PRR3 (proline rich 3)
- PTPRF (protein tyrosine phosphatase receptor type F)
- RAB34 (RAB34, member RAS oncogene family)
- RARA (retinoic acid receptor alpha)
- S100A1 (S100 calcium binding protein A1)
- SLC4A4 (solute carrier family 4 member 4)
- SOX8 (SRY-box transcription factor 8)
- STAC3 (SH3 and cysteine rich domain 3)
- SYNPO2 (synaptopodin 2)
- TAF6 (TATA-box binding protein associated factor 6)
- TENM3 (teneurin transmembrane protein 3)
- THADA (THADA armadillo repeat containing)
- THSD7B (thrombospondin type 1 domain containing 7B)
- TSNAXIP1 (translin associated factor X interacting protein 1)
- TYROBP (transmembrane immune signaling adaptor TYROBP)
- UBE2I (ubiquitin conjugating enzyme E2 I)
- UPF1 (UPF1 RNA helicase and ATPase)
- ZDHHC5 (zDHHC palmitoyltransferase 5)
- ZNF462 (zinc finger protein 462)
- ZNRF3 (zinc and ring finger 3)
